# Runx2 (runt related transcription factor 2)

Organism: Mus musculus
Source: TFLink, small-scale evidence

Targets (59):
- Alpl (alkaline phosphatase, liver/bone/kidney): chromatin immunoprecipitation assay, inferred by curator [GTRD, TRRUST]; PMID 29087512, 23287548, 27924024
- Asrgl1 (asparaginase like 1): chromatin immunoprecipitation assay, inferred by curator [GTRD, TRRUST]; PMID 29087512, 27924024, 15383550
- Atf6 (activating transcription factor 6): chromatin immunoprecipitation assay, inferred by curator [GTRD, TRRUST]; PMID 22102412, 29087512, 27924024
- Axin2 (axin 2): chromatin immunoprecipitation assay, inferred by curator [GTRD, TRRUST]; PMID 23300083, 29087512, 27924024
- Bax (BCL2-associated X protein): chromatin immunoprecipitation assay, inferred by curator [GTRD, TRRUST]; PMID 29087512, 19894220, 27924024
- Bglap (bone gamma carboxyglutamate protein): chromatin immunoprecipitation assay, inferred by curator [GTRD, TRRUST]; PMID 22493443, 10440929, 18821584, 20578243, 16613847, 17707335 and 12 more
- Bglap2 (bone gamma-carboxyglutamate protein 2): chromatin immunoprecipitation assay, inferred by curator [GTRD, TRRUST]; PMID 21471200, 18821584, 15292260, 20717926, 17439944, 24106268 and 4 more
- Bmp2 (bone morphogenetic protein 2): inferred by curator [TRRUST]; PMID 15765505, 29087512
- Col10a1 (collagen, type X, alpha 1): inferred by curator [TRRUST]; PMID 12952936, 21887706, 22223437, 25028519, 29087512
- Col1a1 (collagen, type I, alpha 1): chromatin immunoprecipitation assay, inferred by curator [GTRD, TRRUST]; PMID 26208651, 23159876, 29087512, 27924024
- Col1a2 (collagen, type I, alpha 2): chromatin immunoprecipitation assay, inferred by curator [GTRD, TRRUST]; PMID 26208651, 29087512, 27924024
- Col2a1 (collagen, type II, alpha 1): chromatin immunoprecipitation assay, inferred by curator [GTRD, TRRUST]; PMID 16029574, 29087512, 27924024
- Cops2 (COP9 signalosome subunit 2): chromatin immunoprecipitation assay, inferred by curator [GTRD, TRRUST]; PMID 15798204, 29087512, 27924024
- Crebzf (CREB/ATF bZIP transcription factor): chromatin immunoprecipitation assay, inferred by curator [GTRD, TRRUST]; PMID 24389415, 29087512, 27924024
- Csn2 (casein beta): chromatin immunoprecipitation assay, inferred by curator [GTRD, TRRUST]; PMID 15798204, 29087512, 27924024
- Cyp11a1 (cytochrome P450, family 11, subfamily a, polypeptide 1): chromatin immunoprecipitation assay, inferred by curator [GTRD, TRRUST]; PMID 19342447, 29087512, 27924024
- Cyp19a1 (cytochrome P450, family 19, subfamily a, polypeptide 1): inferred by curator [TRRUST]; PMID 29087512, 20231365
- Ddx5 (DEAD box helicase 5): inferred by curator [TRRUST]; PMID 29087512, 17960593
- Dkk1 (dickkopf WNT signaling pathway inhibitor 1): inferred by curator [TRRUST]; PMID 29087512, 16813524
- Dspp (dentin sialophosphoprotein): inferred by curator [TRRUST]; PMID 12489178, 20843790, 29087512
- Enpp1 (ectonucleotide pyrophosphatase/phosphodiesterase 1): inferred by curator [TRRUST]; PMID 19049325, 29087512, 20803545
- Fgf18 (fibroblast growth factor 18): chromatin immunoprecipitation assay, inferred by curator [GTRD, TRRUST]; PMID 29087512, 27924024, 17158875
- Fgf3 (fibroblast growth factor 3): inferred by curator [TRRUST]; PMID 15136142, 29087512
- Gdf10 (growth differentiation factor 10): inferred by curator [TRRUST]; PMID 22537242, 29087512
- Gja3 (gap junction protein, alpha 3): inferred by curator [TRRUST]; PMID 23376077, 29087512
- Hbegf (heparin-binding EGF-like growth factor): chromatin immunoprecipitation assay, inferred by curator [GTRD, TRRUST]; PMID 24136232, 29087512, 27924024
- Hes1 (hes family bHLH transcription factor 1): chromatin immunoprecipitation assay, inferred by curator [GTRD, TRRUST]; PMID 20740684, 29087512, 27924024
- Ibsp (integrin binding sialoprotein): chromatin immunoprecipitation assay, inferred by curator [GTRD, TRRUST]; PMID 15020240, 24106268, 27924024, 19324883, 29087512, 16000302
- Ifi204 (interferon activated gene 204): chromatin immunoprecipitation assay, inferred by curator [GTRD, TRRUST]; PMID 27924024, 29087512, 18636074
- Ihh (Indian hedgehog): inferred by curator [TRRUST]; PMID 15107406, 29087512, 15183720
- Ikzf1 (IKAROS family zinc finger 1): inferred by curator [TRRUST]; PMID 18804520, 29087512
- Lef1 (lymphoid enhancer binding factor 1): chromatin immunoprecipitation assay, inferred by curator [GTRD, TRRUST]; PMID 27924024, 29087512, 19650108
- Lgals3 (lectin, galactose binding, soluble 3): inferred by curator [TRRUST]; PMID 12604608, 29087512
- Mcm3 (minichromosome maintenance complex component 3): chromatin immunoprecipitation assay, inferred by curator [GTRD, TRRUST]; PMID 21676869, 29087512, 27924024
- Mgp (matrix Gla protein): chromatin immunoprecipitation assay, inferred by curator [GTRD, TRRUST]; PMID 29087512, 19306294, 27924024
- Mmp13 (matrix metallopeptidase 13): chromatin immunoprecipitation assay, inferred by curator [GTRD, TRRUST]; PMID 25802132, 19415460, 29087512, 27924024
- mt-Co2 (cytochrome c oxidase II, mitochondrial): chromatin immunoprecipitation assay, inferred by curator [GTRD, TRRUST]; PMID 21436263, 29087512, 27924024
- Nr2f2 (nuclear receptor subfamily 2, group F, member 2): chromatin immunoprecipitation assay, inferred by curator [GTRD, TRRUST]; PMID 22493443, 29087512, 27924024
- Or10a4 (olfactory receptor family 10 subfamily A member 4): inferred by curator [TRRUST]; PMID 21676869, 29087512; inferred by curator [TRRUST]; PMID 21676869, 29087512
- Osr1 (odd-skipped related transcription factor 1): chromatin immunoprecipitation assay, inferred by curator [GTRD, TRRUST]; PMID 18804520, 29087512, 27924024
- Oxsr1 (oxidative-stress responsive 1): chromatin immunoprecipitation assay, inferred by curator [GTRD, TRRUST]; PMID 18804520, 29087512, 27924024
- Panx3 (pannexin 3): chromatin immunoprecipitation assay, inferred by curator [GTRD, TRRUST]; PMID 29087512, 27924024, 21915903
- Pparg (peroxisome proliferator activated receptor gamma): inferred by curator [TRRUST]; PMID 15205891, 29087512
- Ptgs2 (prostaglandin-endoperoxide synthase 2): chromatin immunoprecipitation assay, inferred by curator [GTRD, TRRUST]; PMID 21436263, 29087512, 27924024
- Pttg1ip (pituitary tumor-transforming 1 interacting protein): chromatin immunoprecipitation assay, inferred by curator [GTRD, TRRUST]; PMID 15190888, 29087512, 27924024
- Sgpp1 (sphingosine-1-phosphate phosphatase 1): chromatin immunoprecipitation assay, inferred by curator [GTRD, TRRUST]; PMID 16670084, 18410224, 24106268, 10066751, 23644099, 27924024 and 2 more
- Shox2 (SHOX homeobox 2): chromatin immunoprecipitation assay, inferred by curator [GTRD, TRRUST]; PMID 29087512, 22916278, 27924024
- Smad6 (SMAD family member 6): chromatin immunoprecipitation assay, inferred by curator [GTRD, TRRUST]; PMID 17215250, 29087512, 27924024
- Smurf1 (SMAD specific E3 ubiquitin protein ligase 1): chromatin immunoprecipitation assay, inferred by curator [GTRD, TRRUST]; PMID 23042144, 24631292, 29087512, 27924024
- Sox5 (SRY (sex determining region Y)-box 5): chromatin immunoprecipitation assay, inferred by curator [GTRD, TRRUST]; PMID 29087512, 27924024, 20181744
- Sox6 (SRY (sex determining region Y)-box 6): chromatin immunoprecipitation assay, inferred by curator [GTRD, TRRUST]; PMID 29087512, 27924024, 20181744
- Sox9 (SRY (sex determining region Y)-box 9): chromatin immunoprecipitation assay, inferred by curator [GTRD, TRRUST]; PMID 16029574, 29087512, 27924024, 15703179
- Sp7 (Sp7 transcription factor 7): chromatin immunoprecipitation assay, inferred by curator [GTRD, TRRUST]; PMID 16574347, 16000303, 27924024, 11792318, 29087512
- Spp1 (secreted phosphoprotein 1): chromatin immunoprecipitation assay, inferred by curator [GTRD, TRRUST]; PMID 16670084, 18410224, 24106268, 10066751, 23644099, 27924024 and 2 more
- Tcf7 (transcription factor 7, T cell specific): chromatin immunoprecipitation assay, inferred by curator [GTRD, TRRUST]; PMID 29087512, 27924024, 20890621
- Tg (thyroglobulin): chromatin immunoprecipitation assay, inferred by curator [GTRD, TRRUST]; PMID 20375239, 29087512, 27924024, 21945616
- Thbs1 (thrombospondin 1): inferred by curator [TRRUST]; PMID 29087512, 23846726
- Tnfsf11 (tumor necrosis factor (ligand) superfamily, member 11): inferred by curator [TRRUST]; PMID 18814144, 17967138, 16283360, 16914731, 16598781, 29087512 and 1 more
- Zfp64 (zinc finger protein 64): chromatin immunoprecipitation assay, inferred by curator [GTRD, TRRUST]; PMID 18430783, 29087512, 27924024
